Organism: Rattus norvegicus
Source: Gene Ontology annotations
Aspect: biological process
Evidence codes: ISO sequence orthology

Genes annotated directly (2):
- Dmd (dystrophin): acts upstream of or within, ISO
- Mxra8 (matrix remodeling associated 8): involved in, ISO

GO term: establishment of glial blood-brain barrier
Establishment of the glial barrier between the blood and the brain. The glial cells in the brain are packed tightly together preventing the passage of most molecules from the blood into the brain. Only lipid soluble molecules or those that are actively transported can pass through the blood-brain barrier.
Identifier: GO:0060857
Synonyms: establishment of glial BBB; establishment of glial blood/brain barrier
Parent terms: is a glial cell development; is a establishment of blood-brain barrier
